Organism: Caenorhabditis elegans
Source: Gene Ontology annotations
Aspect: biological process
Evidence codes: IMP mutant phenotype

Genes annotated directly (1):
- unc-4 (Homeobox protein unc-4): involved in, IMP PMID:9165118

GO term: neuroblast fate determination
The cell fate determination process in which a cell becomes capable of differentiating autonomously into a neuroblast cell regardless of its environment; upon determination, the cell fate cannot be reversed. An example of this process is found in Mus musculus.
Identifier: GO:0007400
Synonyms: neuroblast cell fate determination; neuroblast identity determination
Parent terms: is a cell fate determination; part of neuroblast fate commitment
